# purine-containing compound salvage

Organism: Homo sapiens
Source: Gene Ontology annotations
Aspect: biological process
Evidence codes: IDA direct assay; TAS traceable author statement

Any process that generates a purine-containing compound, any nucleobase, nucleoside, nucleotide or nucleic acid that contains a purine base, from derivatives of them without de novo synthesis.

Genes annotated directly (2):
- ADA (adenosine deaminase): involved in, TAS
- PNP (purine nucleoside phosphorylase): involved in, IDA PMID:18938130

Further genes annotated to more specific terms (21):
DGUOK AMPD2 AMPD1 NMNAT3 PRTFDC1 ADK HPRT1 NMRK2 DCK ADSL QNG1 AMPD3 APRT PGM2 NAMPT NMNAT2 NADSYN1 SLC22A13 NAPRT ADSS1 NMNAT1

Identifier: GO:0043101
Parent terms: is a metabolic compound salvage; is a purine-containing compound biosynthetic process
Child terms with annotated genes: purine ribonucleoside salvage (4); purine nucleotide salvage (20); purine nucleobase salvage (4)
